GO term: regulation of organelle organization
Species: Homo sapiens
Database: Gene Ontology annotations
Description: Any process that modulates the frequency, rate or extent of a process involved in the formation, arrangement of constituent parts, or disassembly of an organelle.
Identifier: GO:0033043
Synonyms: regulation of organelle organisation
Parent terms: is a regulation of cellular component organization
Regulates: regulates organelle organization
Child terms with annotated genes: positive regulation of organelle organization (467); negative regulation of organelle organization (314); regulation of mitochondrion organization (114); regulation of vesicle fusion (34); regulation of chromosome organization (249); regulation of vacuole organization (57); regulation of cytoskeleton organization (516); regulation of nuclear division (136); regulation of synaptic vesicle budding from presynaptic endocytic zone membrane (1); regulation of peroxisome organization (3); regulation of autophagosome maturation (17); regulation of organelle assembly (224); regulation of melanosome organization (2); regulation of Golgi organization (16); regulation of endoplasmic reticulum tubular network organization (5); regulation of secretory granule organization (1); regulation of endosome organization (7); regulation of phagosome maturation (3); regulation of postsynaptic density organization (21)
Aspect: biological process
Further genes annotated only to more specific terms: 1128
Evidence codes: IMP mutant phenotype

Genes annotated directly (2):
- CAMSAP2 (calmodulin regulated spectrin associated protein family member 2): involved in, IMP PMID:23169647
- CAMSAP3 (calmodulin regulated spectrin associated protein family member 3): involved in, IMP PMID:23169647
